Gene set: metallo-sulfur cluster assembly (GO:0031163)
Species: Danio rerio
Database: FishEnrichr library GO Biological Process 2018
Set type: genes annotated to a Gene Ontology biological process

Genes (15):
- ciao1 (cytosolic iron-sulfur assembly component 1)
- ciao3 (cytosolic iron-sulfur assembly component 3)
- ciapin1 (cytokine induced apoptosis inhibitor 1)
- glrx5 (glutaredoxin 5 homolog (S. cerevisiae))
- iba57 (iron-sulfur cluster assembly factor IBA57)
- isca1 (iron-sulfur cluster assembly 1)
- isca2 (iron-sulfur cluster assembly 2)
- mms19 (MMS19 homolog, cytosolic iron-sulfur assembly component)
- narf (nuclear prelamin A recognition factor)
- nfu1 (NFU1 iron-sulfur cluster scaffold homolog (S. cerevisiae))
- nubp1 (nucleotide binding protein 1 (MinD homolog, E. coli))
- nubp2 (nucleotide binding protein 2 (MinD homolog, E. coli))
- nubpl (nucleotide binding protein-like)
- si:ch211-207k7
- zgc:110319 (zgc:110319)
